hsa-miR-3186-3p
Homo sapiens, Enrichr library TargetScan microRNA 2017

Set type: predicted targets of a microRNA
Resource: http://www.targetscan.org/

Genes (270):
ACSL3, ADAMTSL1, ADCY2, ADCY9, ADGRA1, ADM, AKAP13, AKAP8L, ALPI, ALYREF, ANKRD11, ANKRD13B, ANKS1A, ANTXR1, AP4S1, APOBEC3C, ARFGAP1, ARHGEF10, ARL4C, ASB13, ASPNAT, ATCAY, ATP5IF1, BAHCC1, BAIAP2,
BCL11B, BRSK1, BTBD2, C10orf55, C10orf95, C17orf107, C1orf159, C1QTNF8, C22orf23, C2CD4A, C2CD4B, CACNA1I, CACNG6, CARD10, CASZ1, CBFA2T3, CBS, CCDC106, CCDC25, CCDC9B, CCND1, CCR7, CDH8, CDK5R1, CEBPA,
CELF1, CERS1, CHMP6, CHRNA4, CHRNB2, CLTCL1, CNNM1, CNST, CRYAA, CSH2, CSHL1, CSMD1, CSNK1G2, CYP2F1, DAZAP1, DBH, DIDO1, DLG3, DNAJC5, DRAXIN, ECE1, EFNB2, EIF3B, ELAVL3, ENAH,
ENTR1, EXOC2, FAM81A, FBH1, FBXO31, FGFR3, FIBCD1, FIGNL2, FIZ1, FOSB, FOXD2, FOXJ2, FOXK1, FZD9, GATD1, GDF1, GDF2, GGCX, GIT1, GLT1D1, GNG7, GOLGA3, GRAMD4, GRIN2B, GRIN2D,
H6PD, HDDC3, HIPK2, HK1, HOXB9, HTR4, HTT, ICAM1, IER2, IFT22, IGDCC3, IKBKB, ING5, IRF2BP2, ITGAX, ITIH5, JAKMIP3, KCNC1, KCNT1, KCTD5, KIAA0513, KIAA0930, KLF1, KLF13, KLF9,
KLHL21, KLHL6, LCE1A, LDLR, LDLRAD4, LILRA6, LPCAT1, LPP, LRATD1, LRCH4, LRPAP1, LRRC23, MAF1, MAFG, MAPK12, MATN4, MED26, MELTF, METRNL, MICAL3, MLLT1, MRPL19, MXD1, MXRA7, NDOR1,
NFASC, NKX2-5, NLGN2, NNAT, NOTCH1, NSMF, NTN1, NUBP2, NUP210, NUP50, NXPH3, OPRL1, PAFAH1B1, PAK4, PAK6-AS1, PCBP3, PDXK, PEAK3, PELI1, PGD, PHF21B, PIP5K1C, PITPNA, PLD6, PLEKHG4B,
PLOD3, PLXNA1, PNMA8B, POFUT2, POU3F1, PPP1R16B, PPP1R37, PPP1R3B, PPP2R3B, PRDM16, PRDM2, PRELP, PRIMA1, PRKAA1, PRKCZ, PRR23B, RANBP3, RANGAP1, RASIP1, RFX1, RFX2, RGMA, RHBDF2, RNF40, RPTOR,
SAPCD2, SCN5A, SCNN1D, SEC24B, SECTM1, SEMA5A, SEMA6A, SERPINF2, SGSH, SHROOM3, SIPA1L3, SKI, SLC17A9, SLC37A1, SLC39A3, SLC6A1, SMAD3, SMAD7, SNX33, SNX9, SOX1, SOX11, SOX4, SPRN, SPTB,
SPTBN4, SYNGR3, TAPBP, TBC1D22B, TBX2, TCF20, TCP10L, TEAD3, TENT5C, TICAM1, TLX2, TMED10, TMEM120B, TMEM139, TMEM240, TMEM259, TMEM87A, TNFRSF19, TNRC6B, TPGS1, TPK1, TPPP, TRAF3, TRIM15, TRMT9B,
TSPAN5, TSSK6, TXN2, UBE2J2, UHRF1, UNC5CL, UNC93B1, UNKL, VPS37C, VWCE, WASF3, WDR37, WDR5, WTIP, ZBTB34, ZBTB46, ZMIZ1, ZNF275, ZNF516, ZZEF1
